GO term: endothelin receptor activity
Species: Canis lupus familiaris
Database: Gene Ontology annotations
Description: Combining with endothelin and transmitting the signal across the membrane by activating an associated G-protein; promotes the exchange of GDP for GTP on the alpha subunit of a heterotrimeric G-protein complex.
Identifier: GO:0004962
Parent terms: is a G protein-coupled peptide receptor activity
Aspect: molecular function
Evidence codes: IBA biological aspect of ancestor; IEA electronic annotation; ISS sequence or structural similarity

Genes annotated directly (2):
- EDNRB (endothelin receptor type B): enables, IEA; IBA; ISS
- EDNRA (endothelin receptor type A): enables, IEA; IBA
